Organism: Homo sapiens
Source: singleCellBase
Tissue: Temporal cortex

Markers, PMID 33028830 (7):
- LRRK1 (leucine rich repeat kinase 1)
- RORB (RAR related orphan receptor B)
- TLE4 (TLE family member 4, transcriptional corepressor)
- ADRA1A (adrenoceptor alpha 1A)
- ARSJ (arylsulfatase family member J)
- CAMK2D (calcium/calmodulin dependent protein kinase II delta)
- FEZF2 (FEZ family zinc finger 2)

Markers, PMID 33028830 (7):
- ADRA1A (adrenoceptor alpha 1A)
- FEZF2 (FEZ family zinc finger 2)
- LRRK1 (leucine rich repeat kinase 1)
- PCP4 (Purkinje cell protein 4)
- RORB (RAR related orphan receptor B)
- SLIT3 (slit guidance ligand 3)
- TLE4 (TLE family member 4, transcriptional corepressor)

Markers, PMID 33028830 (7):
FEZF2, TLE4, TSHZ2, SEMA3E, LRRK1, RORB, ADRA1A

Markers, PMID 33028830 (8):
ADRA1A, FEZF2, HTR2C, LRRK1, RORB, SEMA3A, SEMA5A, TLE4

Markers, PMID 33028830 (7):
- TLE4 (TLE family member 4, transcriptional corepressor)
- ADRA1A (adrenoceptor alpha 1A)
- LRRK1 (leucine rich repeat kinase 1)
- ABO (ABO, alpha 1-3-N-acetylgalactosaminyltransferase and alpha 1-3-galactosyltransferase)
- SEMA5A (semaphorin 5A)
- RORB (RAR related orphan receptor B)
- FEZF2 (FEZ family zinc finger 2)

Markers, PMID 33028830 (9):
KCNIP1 HTR2C LRRK1 ADRA1A IL26 CARD11 TLE4 RORB FEZF2

Markers, PMID 33028830 (9):
FEZF2, SLC15A5, SCUBE1, CDH10, ADRA1A, RORB, NR4A2, TLE4, LRRK1

Cell type: L5_6_fezf2, Temporal cortex
Subtypes: L5_6_Fezf2_Lrrk1; L5_6_Fezf2_Lrrk1_Pcp4; L5_6_Fezf2_Lrrk1_Sema3e; L5_6_Fezf2_Tle4; L5_6_Fezf2_Tle4_Abo; L5_6_Fezf2_Tle4_Htr2c; L5_6_Fezf2_Tle4_Scube1
Papers: Identification of epilepsy-associated neuronal subtypes and gene expression underlying epileptogenesis
